Organism: Rattus norvegicus
Source: Gene Ontology annotations
Aspect: biological process
Evidence codes: IEA electronic annotation; IMP mutant phenotype; ISO sequence orthology

Genes annotated directly (5):
- Chrm3 (cholinergic receptor, muscarinic 3): involved in, IMP PMID:8428203
- Mir21 (microRNA 21): involved in, ISO
- Mylk (myosin light chain kinase): involved in, ISO
- Oxgr1 (oxoglutarate receptor 1): involved in, IEA; ISO
- Rhoa (ras homolog family member A): acts upstream of or within, ISO

GO term: positive regulation of vascular associated smooth muscle contraction
Any process that activates or increases the frequency, rate or extent of vascular smooth muscle contraction.
Identifier: GO:1904695
Synonyms: positive regulation of vascular smooth muscle contraction; up regulation of vascular smooth muscle contraction; up-regulation of vascular smooth muscle contraction; upregulation of vascular smooth muscle contraction
Parent terms: is a regulation of vascular associated smooth muscle contraction; is a positive regulation of vasoconstriction; is a positive regulation of smooth muscle contraction
Regulates: positively regulates vascular associated smooth muscle contraction
